Set: MDM2
Organism: Homo sapiens
Source: Harmonizome dataset Hub Proteins Protein-Protein Interactions
Set type: hub protein
Association: protein-hub protein associations from aggregated protein-protein interaction data
Measurement: association by data aggregation
MDM2 proto-oncogene, E3 ubiquitin protein ligase. This gene encodes a nuclear-localized E3 ubiquitin ligase. The encoded protein can promote tumor formation by targeting tumor suppressor proteins, such as p53, for proteasomal degradation. This gene is itself transcriptionally-regulated by p53. Overexpression or amplification of this locus is detected in a variety of different cancers. There is a pseudogene for this gene on chromosome 2. Alternative splicing results in a multitude of transcript variants, many of which may be expressed only in tumor cells. [provided by RefSeq, Jun 2013] (NCBI Entrez Gene Database, 4193)
Link: http://www.ncbi.nlm.nih.gov/gene/4193

Genes (193):
AATF ABL1 ACTB AKT1 AKT2 AKT3 ALK APP AR ARHGEF6 ARRB1 ARRB2 ATF3 ATM ATR BAIAP2 BANP BHLHE40 CA11 CASP3 CCAR1 CCNG1 CCNG2 CDH1 CDK2
CDKN1A CDKN2A CHEK2 CHRM3 CLSTN1 CLU COPS5 CREBBP CSNK1D CSNK2A1 CTBP1 CTBP2 CWC25 DAAM2 DAPK3 DAXX DCD DDX17 DHFR E2F1 EEF1A1 EEF1G EID1 EP300 EPS15
ERICH3 ESR1 EZR FAM171A1 FEZ1 FKBP3 FOXO4 GABRA2 GAPDH GATA3 GNAS GNL3 GRK2 GSK3B GSN GSTP1 GTF2E1 GTF2E2 H2BC21 HDAC1 HIF1A HIPK2 HSP90AA1 HSP90B1 HSPA8
IGF1R IRF2 JMY JUN JUND KAT2B KAT5 KIF5A KRT1 KRT10 KRT14 KRT2 KRT8 KRT9 MAP2 MAP4K4 MAPKAPK2 MARS1 MDC1 MDM2 MDM4 MEA1 MED1 MRPS33 MTBP
NAP1L1 NDUFA12 NEFM NPM1 NR3C1 NSD2 NUCKS1 NUCLEOLIN NUDT9 NUMB OGA PFDN6 PIAS1 PIM1 PIM2 PIM3 PJA1 PKM PLK1 PLSCR1 PML POLE PPM1D PRKDC PRPF6
PRRC2C PSMD10 PSME3 PTK2 PTPRD PYHIN1 RAD23A RANBP2 RASGRF1 RASSF1 RB1 RBBP6 RCN2 RPL11 RPL23 RPL26 RPL27A RPL5 RPS20 RPS27A RPS6KA3 RPS6KB1 RPS7 RRM2B RYBP
RYR2 SEC63 SET SFN SMC3 SREK1 SRP19 STX1A SUMO1 TAF1 TAT TBCA TBP TCAP TMEM87A TP53 TP53BP1 TP73 TRIM28 TSG101 TSNAX TUBA1C TUBB TUBB2A UBB
UBC UBE2A UBE2G2 UBE2I UBE2U UBE2Z UBQLN4 USP2 USP7 VIM WDR45 YWHAQ YY1 ZBTB1 ZNF133 ZNF326 ZNF766 ZNHIT6
